Organism: Homo sapiens
Source: TransmiR v3, ChIP-seq

Level 1: binding at a predicted promoter (1):
hsa-mir-12136

Level 2: binding at a promoter supported by high-throughput data (1):
hsa-mir-612

Transcription factor: ZNF77 (zinc finger protein 77)
